# positive regulation of mitotic cytokinesis

Organism: Mus musculus
Source: Gene Ontology annotations
Aspect: biological process
Evidence codes: IEA electronic annotation; ISO sequence orthology; ISS sequence or structural similarity; NAS non-traceable author statement

Any process that activates or increases the frequency, rate or extent of mitotic cytokinesis.

Genes annotated directly (6):
- Wnk1 (WNK lysine deficient protein kinase 1): involved in, ISS; IEA; ISO
- Poldip2 (polymerase (DNA-directed), delta interacting protein 2): involved in, ISO
- Birc5 (baculoviral IAP repeat-containing 5): involved in, NAS PMID:17956729
- Aurkb (aurora kinase B): involved in, NAS PMID:17956729
- Cdca8 (cell division cycle associated 8): involved in, NAS PMID:17956729
- Incenp (inner centromere protein): involved in, NAS PMID:17956729

Complexes and other annotated entities (1):
- Chromosomal passenger complex: involved in, NAS PMID:17956729

Further genes annotated to more specific terms (7):
Arf6, Ect2, Exoc7, Kif20b, Nup62, Rab11a, Rab11fip3

Identifier: GO:1903490
Synonyms: positive regulation of cytokinesis after mitosis; up regulation of cytokinesis after mitosis; up regulation of mitotic cytokinesis; up-regulation of cytokinesis after mitosis; up-regulation of mitotic cytokinesis; upregulation of cytokinesis after mitosis
Parent terms: is a positive regulation of cytokinesis; is a regulation of mitotic cytokinesis
Regulates: positively regulates mitotic cytokinesis
Child terms with annotated genes: positive regulation of mitotic cytokinetic process (7)
